# GO0060413 atrial septum morphogenesis

Organism: Rattus norvegicus
Source: miEAA, miRWalk GO mature

microRNAs (2):
- rno-miR-1-3p
- rno-miR-31a-5p
